Organism: Mus musculus
Source: Mouse Genome Informatics, Mammalian Phenotype annotations of single-gene genotypes

Genes whose perturbation gives this phenotype (2):
- Xpl (X-linked polydactyly): Xpl/Y PMID:9073443; Xpl/Xpl<+> PMID:9073443
- Alx4 (aristaless-like homeobox 4): Alx4<tm1Rwi>/Alx4<tm1Rwi> PMID:9374397

Phenotype: abnormal zone of polarizing activity morphology
any structural anomaly of the subset of cells found in the posterior mesenchyme region of the vertebrate limb bud; Sonic hedgehog (Shh) produced by ZPA represents the key mediator of the polarizing activity that regulates patterning of the limb along the anterio-posterior (A-P) axis
Identifier: MP:0012528
Synonyms: abnormal ZPA morphology
Parent terms: is a abnormal limb bud morphology
